Organism: Danio rerio
Source: Gene Ontology annotations
Aspect: molecular function
Evidence codes: IEA electronic annotation

Genes annotated directly (1):
- th2: enables, IEA

GO term: tyrosine 3-monooxygenase activity
Catalysis of the reaction: L-tyrosine + tetrahydrobiopterin + O2 = 3,4-dihydroxy-L-phenylalanine + 4-alpha-hydroxytetrahydrobiopterin + H2O.
Identifier: GO:0004511
Synonyms: tyrosine 3-hydroxylase activity; tyrosine hydroxylase activity
Parent terms: is a oxidoreductase activity, acting on paired donors, with incorporation or reduction of molecular oxygen, reduced pteridine as one donor, and incorporation of one atom of oxygen
